# granulocyte differentiation

Organism: Macaca mulatta
Source: Gene Ontology annotations
Aspect: biological process
Evidence codes: IEA electronic annotation

The process in which a myeloid precursor cell acquires the specialized features of a granulocyte. Granulocytes are a class of leukocytes characterized by the presence of granules in their cytoplasm. These cells are active in allergic immune reactions such as arthritic inflammation and rashes. This class includes basophils, eosinophils and neutrophils.

Genes annotated directly: involved in, IEA (5):
BAP1, CEBPE, CLPB, KDM1A, SRP54

Further genes annotated to more specific terms (8):
- GATA1 (GATA binding protein 1)
- GATA2 (GATA binding protein 2)
- JAGN1 (jagunal homolog 1)
- LBR (lamin B receptor)
- LEF1 (lymphoid enhancer binding factor 1)
- LYN (LYN proto-oncogene, Src family tyrosine kinase)
- STAT5A (signal transducer and activator of transcription 5A)
- TAL1 (TAL bHLH transcription factor 1, erythroid differentiation factor)

Identifier: GO:0030851
Synonyms: granulocyte cell differentiation
Parent terms: is a myeloid leukocyte differentiation
Child terms with annotated genes: basophil differentiation (2); eosinophil differentiation (4); neutrophil differentiation (4)
